Gene list: MP_ABNORMAL_INTESTINE_IRON_LEVEL
Species: Mus musculus
Database: MSigDB 2026.2.Mm, Mammalian Phenotype Ontology
Description: anomaly in the amount of iron present in the large or small intestinal tissue
Exact source: MP:0008740

Members (6):
- Fbxl5 (F-box and leucine-rich repeat protein 5)
- Gt(ROSA)26Sor (gene trap ROSA 26, Philippe Soriano)
- Heph (hephaestin)
- Ireb2 (iron responsive element binding protein 2)
- Slc40a1 (solute carrier family 40 (iron-regulated transporter), member 1)
- Tet1 (tet methylcytosine dioxygenase 1)
